Set: connective tissue diseases; fetal diseases; inflammation; musculoskeletal diseases; pregnancy complications, hematologic; premature birth; skin diseases
Species: Homo sapiens
Database: Harmonizome dataset GAD Gene-Disease Associations
Description: disease cluster belonging to disease group reproduction (Genetic Association Database)
Set type: disease
Association: gene-disease associations curated from genetic association studies
Measurement: genetic association by data aggregation from genome-wide association and other genetic association studies

Genes (127):
- TSHR (thyroid stimulating hormone receptor)
- FAS (Fas cell surface death receptor)
- TNFRSF1A (TNF receptor superfamily member 1A)
- TLR8 (toll like receptor 8)
- SCNN1A (sodium channel epithelial 1 subunit alpha)
- CBY1 (chibby 1, beta catenin antagonist)
- CRHR1 (corticotropin releasing hormone receptor 1)
- NR3C1 (nuclear receptor subfamily 3 group C member 1)
- EDN2 (endothelin 2)
- MMP8 (matrix metallopeptidase 8)
- CBS (cystathionine beta-synthase)
- PTGER3 (prostaglandin E receptor 3)
- HSPA4 (heat shock protein family A (Hsp70) member 4)
- TIMP4 (TIMP metallopeptidase inhibitor 4)
- IL2RA (interleukin 2 receptor subunit alpha)
- PON1 (paraoxonase 1)
- IL10RB (interleukin 10 receptor subunit beta)
- PON2 (paraoxonase 2)
- IL6R (interleukin 6 receptor)
- PTGS2 (prostaglandin-endoperoxide synthase 2)
- ADH1B (alcohol dehydrogenase 1B (class I), beta polypeptide)
- IFNG (interferon gamma)
- IL18 (interleukin 18)
- CYP2D6 (cytochrome P450 family 2 subfamily D member 6 (gene/pseudogene))
- PLAT (plasminogen activator, tissue type)
- NFKBIB (NFKB inhibitor beta)
- PTGFR (prostaglandin F receptor)
- TLR7 (toll like receptor 7)
- F5 (coagulation factor V)
- CTLA4 (cytotoxic T-lymphocyte associated protein 4)
- PTPN22 (protein tyrosine phosphatase non-receptor type 22)
- IGFBP3 (insulin like growth factor binding protein 3)
- TGFB1 (transforming growth factor beta 1)
- TLR3 (toll like receptor 3)
- IL4 (interleukin 4)
- IL1RAP (interleukin 1 receptor accessory protein)
- HSPA1L (heat shock protein family A (Hsp70) member 1 like)
- ADH1C (alcohol dehydrogenase 1C (class I), gamma polypeptide)
- LST1 (leukocyte specific transcript 1)
- SERPINH1 (serpin family H member 1)
- EPHX2 (epoxide hydrolase 2)
- PGR (progesterone receptor)
- NOD2 (nucleotide binding oligomerization domain containing 2)
- IL6 (interleukin 6)
- MMP9 (matrix metallopeptidase 9)
- SLC23A1 (solute carrier family 23 member 1)
- MMP1 (matrix metallopeptidase 1)
- IGF1 (insulin like growth factor 1)
- F2 (coagulation factor II, thrombin)
- FASLG (Fas ligand)
- TNFRSF1B (TNF receptor superfamily member 1B)
- TLR9 (toll like receptor 9)
- CRP (C-reactive protein)
- TCN2 (transcobalamin 2)
- NOS3 (nitric oxide synthase 3)
- IL15 (interleukin 15)
- CCL8 (C-C motif chemokine ligand 8)
- HSPA1B (heat shock protein family A (Hsp70) member 1B)
- VEGFA (vascular endothelial growth factor A)
- ADRB2 (adrenoceptor beta 2)
- TLR2 (toll like receptor 2)
- PGRMC1 (progesterone receptor membrane component 1)
- COL1A1 (collagen type I alpha 1 chain)
- PLA2G4A (phospholipase A2 group IVA)
- NFKB2 (nuclear factor kappa B subunit 2)
- COL3A1 (collagen type III alpha 1 chain)
- CD14 (CD14 molecule)
- IL4R (interleukin 4 receptor)
- PTGES (prostaglandin E synthase)
- HSD11B1 (hydroxysteroid 11-beta dehydrogenase 1)
- MTHFR (methylenetetrahydrofolate reductase)
- MTHFD1 (methylenetetrahydrofolate dehydrogenase, cyclohydrolase and formyltetrahydrofolate synthetase 1)
- POMC (proopiomelanocortin)
- CCL2 (C-C motif chemokine ligand 2)
- MBL2 (mannose binding lectin 2)
- CRHBP (corticotropin releasing hormone binding protein)
- GSTP1 (glutathione S-transferase pi 1)
- HSPA6 (heat shock protein family A (Hsp70) member 6)
- HSPA14 (heat shock protein family A (Hsp70) member 14)
- MMP3 (matrix metallopeptidase 3)
- IL1R1 (interleukin 1 receptor type 1)
- NFKB1 (nuclear factor kappa B subunit 1)
- TIMP3 (TIMP metallopeptidase inhibitor 3)
- IL10 (interleukin 10)
- NAT1 (N-acetyltransferase 1)
- SERPINE1 (serpin family E member 1)
- TRAF2 (TNF receptor associated factor 2)
- IL13 (interleukin 13)
- PTGS1 (prostaglandin-endoperoxide synthase 1)
- IL10RA (interleukin 10 receptor subunit alpha)
- CYP1A1 (cytochrome P450 family 1 subfamily A member 1)
- COL5A1 (collagen type V alpha 1 chain)
- GSTT1 (glutathione S-transferase theta 1)
- TNF (tumor necrosis factor)
- SCGB1A1 (secretoglobin family 1A member 1)
- CRH (corticotropin releasing hormone)
- HSPA1A (heat shock protein family A (Hsp70) member 1A)
- DHFR (dihydrofolate reductase)
- F7 (coagulation factor VII)
- CRHR2 (corticotropin releasing hormone receptor 2)
- NAT2 (N-acetyltransferase 2)
- MMP2 (matrix metallopeptidase 2)
- IL1R2 (interleukin 1 receptor type 2)
- PTGER2 (prostaglandin E receptor 2)
- IL1RN (interleukin 1 receptor antagonist)
- IL1B (interleukin 1 beta)
- EPHX1 (epoxide hydrolase 1)
- TLR4 (toll like receptor 4)
- CCL3 (C-C motif chemokine ligand 3)
- NFKBIE (NFKB inhibitor epsilon)
- SLC6A4 (solute carrier family 6 member 4)
- UGT1A1 (UDP glucuronosyltransferase family 1 member A1)
- IL2 (interleukin 2)
- ACE (angiotensin I converting enzyme)
- CXCL8 (C-X-C motif chemokine ligand 8)
- COL1A2 (collagen type I alpha 2 chain)
- TREM1 (triggering receptor expressed on myeloid cells 1)
- NFKBIA (NFKB inhibitor alpha)
- IL1A (interleukin 1 alpha)
- PTCRA (pre T cell antigen receptor alpha)
- COL5A2 (collagen type V alpha 2 chain)
- CYP19A1 (cytochrome P450 family 19 subfamily A member 1)
- KL (klotho)
- PGRMC2 (progesterone receptor membrane component 2)
- IL5 (interleukin 5)
- IL2RB (interleukin 2 receptor subunit beta)
- PAFAH1B1 (platelet activating factor acetylhydrolase 1b regulatory subunit 1)
